# Diencephalon cell, Embryo

Organism: Mus musculus
Source: CellMarker 2.0
Tissue: Embryo
Condition: normal

Marker genes (1):
- Otx2 (orthodenticle homeobox 2): experiment (PMID 35288709)

Papers: Systematic reconstruction of cellular trajectories across mouse embryogenesis. Nature genetics 2022 (PMID 35288709)
